# Shigellosis (part 1 of 2)

Organism: Homo sapiens
Source: miEAA, KEGG mature

microRNAs (2062):
hsa-let-7a-2-3p, hsa-let-7a-3p, hsa-let-7a-5p, hsa-let-7b-3p, hsa-let-7b-5p, hsa-let-7c-3p, hsa-let-7c-5p, hsa-let-7d-5p, hsa-let-7e-5p, hsa-let-7f-1-3p, hsa-let-7f-2-3p, hsa-let-7f-5p, hsa-let-7g-3p, hsa-let-7g-5p, hsa-let-7i-3p, hsa-let-7i-5p, hsa-miR-1-3p, hsa-miR-1-5p, hsa-miR-100-3p, hsa-miR-100-5p, hsa-miR-101-3p, hsa-miR-101-5p, hsa-miR-103a-2-5p, hsa-miR-103a-3p, hsa-miR-103b,
hsa-miR-105-5p, hsa-miR-106a-3p, hsa-miR-106a-5p, hsa-miR-106b-3p, hsa-miR-106b-5p, hsa-miR-107, hsa-miR-10a-3p, hsa-miR-10a-5p, hsa-miR-10b-5p, hsa-miR-1178-3p, hsa-miR-1178-5p, hsa-miR-1179, hsa-miR-1180-3p, hsa-miR-1180-5p, hsa-miR-1183, hsa-miR-1184, hsa-miR-1185-1-3p, hsa-miR-1185-2-3p, hsa-miR-1193, hsa-miR-1199-5p, hsa-miR-1200, hsa-miR-1202, hsa-miR-1205, hsa-miR-1207-3p, hsa-miR-1207-5p,
hsa-miR-1208, hsa-miR-122-5p, hsa-miR-1224-3p, hsa-miR-1224-5p, hsa-miR-1225-3p, hsa-miR-1225-5p, hsa-miR-1226-3p, hsa-miR-1226-5p, hsa-miR-1227-3p, hsa-miR-1227-5p, hsa-miR-1228-3p, hsa-miR-1228-5p, hsa-miR-1229-3p, hsa-miR-1229-5p, hsa-miR-122b-3p, hsa-miR-122b-5p, hsa-miR-1233-3p, hsa-miR-1233-5p, hsa-miR-1234-3p, hsa-miR-1236-3p, hsa-miR-1236-5p, hsa-miR-1237-3p, hsa-miR-1237-5p, hsa-miR-1238-3p, hsa-miR-1238-5p,
hsa-miR-124-3p, hsa-miR-124-5p, hsa-miR-1244, hsa-miR-1245b-3p, hsa-miR-1245b-5p, hsa-miR-1246, hsa-miR-1247-3p, hsa-miR-1248, hsa-miR-1249-3p, hsa-miR-1249-5p, hsa-miR-1250-3p, hsa-miR-1251-3p, hsa-miR-1251-5p, hsa-miR-1252-3p, hsa-miR-1252-5p, hsa-miR-1253, hsa-miR-1255a, hsa-miR-1255b-2-3p, hsa-miR-1255b-5p, hsa-miR-1256, hsa-miR-1257, hsa-miR-125a-3p, hsa-miR-125a-5p, hsa-miR-125b-1-3p, hsa-miR-125b-2-3p,
hsa-miR-125b-5p, hsa-miR-126-3p, hsa-miR-126-5p, hsa-miR-1260b, hsa-miR-1261, hsa-miR-1262, hsa-miR-1264, hsa-miR-1265, hsa-miR-1267, hsa-miR-1268a, hsa-miR-1268b, hsa-miR-127-3p, hsa-miR-127-5p, hsa-miR-1270, hsa-miR-1271-3p, hsa-miR-1271-5p, hsa-miR-1272, hsa-miR-1273h-3p, hsa-miR-1273h-5p, hsa-miR-1275, hsa-miR-1276, hsa-miR-1277-5p, hsa-miR-1278, hsa-miR-1279, hsa-miR-128-1-5p,
hsa-miR-128-2-5p, hsa-miR-128-3p, hsa-miR-1281, hsa-miR-1282, hsa-miR-1283, hsa-miR-1284, hsa-miR-1285-3p, hsa-miR-1286, hsa-miR-1287-3p, hsa-miR-1287-5p, hsa-miR-1288-5p, hsa-miR-1289, hsa-miR-129-1-3p, hsa-miR-129-2-3p, hsa-miR-129-5p, hsa-miR-1290, hsa-miR-1291, hsa-miR-1292-5p, hsa-miR-1293, hsa-miR-1294, hsa-miR-1295a, hsa-miR-1295b-3p, hsa-miR-1295b-5p, hsa-miR-1296-3p, hsa-miR-1296-5p,
hsa-miR-1297, hsa-miR-1298-5p, hsa-miR-1301-3p, hsa-miR-1303, hsa-miR-1304-3p, hsa-miR-1304-5p, hsa-miR-1305, hsa-miR-1306-3p, hsa-miR-1306-5p, hsa-miR-1307-3p, hsa-miR-130a-3p, hsa-miR-130b-3p, hsa-miR-130b-5p, hsa-miR-132-3p, hsa-miR-132-5p, hsa-miR-1321, hsa-miR-1322, hsa-miR-1323, hsa-miR-1324, hsa-miR-133a-3p, hsa-miR-133a-5p, hsa-miR-133b, hsa-miR-134-3p, hsa-miR-134-5p, hsa-miR-1343-3p,
hsa-miR-1343-5p, hsa-miR-135a-3p, hsa-miR-135a-5p, hsa-miR-135b-3p, hsa-miR-135b-5p, hsa-miR-136-5p, hsa-miR-137-3p, hsa-miR-138-2-3p, hsa-miR-138-5p, hsa-miR-139-3p, hsa-miR-139-5p, hsa-miR-140-3p, hsa-miR-140-5p, hsa-miR-141-3p, hsa-miR-141-5p, hsa-miR-142-3p, hsa-miR-142-5p, hsa-miR-143-3p, hsa-miR-143-5p, hsa-miR-144-3p, hsa-miR-144-5p, hsa-miR-145-3p, hsa-miR-145-5p, hsa-miR-1468-3p, hsa-miR-146a-3p,
hsa-miR-146a-5p, hsa-miR-146b-5p, hsa-miR-1470, hsa-miR-147a, hsa-miR-148a-3p, hsa-miR-148a-5p, hsa-miR-148b-3p, hsa-miR-148b-5p, hsa-miR-149-3p, hsa-miR-149-5p, hsa-miR-150-3p, hsa-miR-150-5p, hsa-miR-151a-3p, hsa-miR-151a-5p, hsa-miR-151b, hsa-miR-152-3p, hsa-miR-152-5p, hsa-miR-153-3p, hsa-miR-153-5p, hsa-miR-1538, hsa-miR-154-3p, hsa-miR-154-5p, hsa-miR-155-3p, hsa-miR-155-5p, hsa-miR-1587,
hsa-miR-15a-3p, hsa-miR-15a-5p, hsa-miR-15b-5p, hsa-miR-16-1-3p, hsa-miR-16-2-3p, hsa-miR-16-5p, hsa-miR-17-3p, hsa-miR-17-5p, hsa-miR-181a-2-3p, hsa-miR-181a-5p, hsa-miR-181b-2-3p, hsa-miR-181b-3p, hsa-miR-181b-5p, hsa-miR-181c-5p, hsa-miR-181d-3p, hsa-miR-181d-5p, hsa-miR-182-3p, hsa-miR-182-5p, hsa-miR-1825, hsa-miR-1827, hsa-miR-183-3p, hsa-miR-183-5p, hsa-miR-184, hsa-miR-185-3p, hsa-miR-185-5p,
hsa-miR-186-3p, hsa-miR-186-5p, hsa-miR-187-3p, hsa-miR-188-3p, hsa-miR-188-5p, hsa-miR-18a-3p, hsa-miR-18a-5p, hsa-miR-18b-3p, hsa-miR-18b-5p, hsa-miR-1908-5p, hsa-miR-1909-3p, hsa-miR-1909-5p, hsa-miR-190a-3p, hsa-miR-190b-5p, hsa-miR-191-3p, hsa-miR-191-5p, hsa-miR-1910-3p, hsa-miR-1910-5p, hsa-miR-1911-5p, hsa-miR-1912-3p, hsa-miR-1913, hsa-miR-1914-3p, hsa-miR-1915-3p, hsa-miR-1915-5p, hsa-miR-192-3p,
hsa-miR-192-5p, hsa-miR-193a-3p, hsa-miR-193a-5p, hsa-miR-193b-3p, hsa-miR-193b-5p, hsa-miR-194-3p, hsa-miR-194-5p, hsa-miR-195-3p, hsa-miR-195-5p, hsa-miR-196a-3p, hsa-miR-196a-5p, hsa-miR-196b-5p, hsa-miR-197-3p, hsa-miR-197-5p, hsa-miR-1972, hsa-miR-1976, hsa-miR-198, hsa-miR-199a-3p, hsa-miR-199a-5p, hsa-miR-199b-3p, hsa-miR-19a-3p, hsa-miR-19b-3p, hsa-miR-200a-3p, hsa-miR-200b-3p, hsa-miR-200b-5p,
hsa-miR-200c-3p, hsa-miR-200c-5p, hsa-miR-202-3p, hsa-miR-202-5p, hsa-miR-203a-3p, hsa-miR-203a-5p, hsa-miR-203b-3p, hsa-miR-203b-5p, hsa-miR-204-3p, hsa-miR-204-5p, hsa-miR-205-3p, hsa-miR-205-5p, hsa-miR-2052, hsa-miR-2053, hsa-miR-2054, hsa-miR-206, hsa-miR-208a-3p, hsa-miR-208a-5p, hsa-miR-208b-3p, hsa-miR-208b-5p, hsa-miR-20a-3p, hsa-miR-20a-5p, hsa-miR-20b-3p, hsa-miR-20b-5p, hsa-miR-21-3p,
hsa-miR-21-5p, hsa-miR-210-3p, hsa-miR-211-5p, hsa-miR-2110, hsa-miR-2113, hsa-miR-2114-3p, hsa-miR-2114-5p, hsa-miR-2115-3p, hsa-miR-2115-5p, hsa-miR-2116-3p, hsa-miR-2117, hsa-miR-212-3p, hsa-miR-212-5p, hsa-miR-214-3p, hsa-miR-214-5p, hsa-miR-215-3p, hsa-miR-215-5p, hsa-miR-216a-3p, hsa-miR-216a-5p, hsa-miR-216b-3p, hsa-miR-216b-5p, hsa-miR-217-5p, hsa-miR-218-1-3p, hsa-miR-218-2-3p, hsa-miR-218-5p,
hsa-miR-219a-1-3p, hsa-miR-219a-2-3p, hsa-miR-219a-5p, hsa-miR-219b-3p, hsa-miR-22-3p, hsa-miR-221-3p, hsa-miR-221-5p, hsa-miR-222-3p, hsa-miR-222-5p, hsa-miR-223-3p, hsa-miR-223-5p, hsa-miR-224-3p, hsa-miR-224-5p, hsa-miR-2276-3p, hsa-miR-2276-5p, hsa-miR-2277-5p, hsa-miR-2278, hsa-miR-2355-3p, hsa-miR-2355-5p, hsa-miR-2392, hsa-miR-23a-3p, hsa-miR-23a-5p, hsa-miR-23b-3p, hsa-miR-23b-5p, hsa-miR-24-2-5p,
hsa-miR-24-3p, hsa-miR-2467-3p, hsa-miR-2467-5p, hsa-miR-25-3p, hsa-miR-25-5p, hsa-miR-2681-5p, hsa-miR-2682-3p, hsa-miR-2682-5p, hsa-miR-26a-1-3p, hsa-miR-26a-2-3p, hsa-miR-26a-5p, hsa-miR-26b-5p, hsa-miR-27a-3p, hsa-miR-27a-5p, hsa-miR-27b-3p, hsa-miR-27b-5p, hsa-miR-28-3p, hsa-miR-28-5p, hsa-miR-2861, hsa-miR-296-3p, hsa-miR-297, hsa-miR-298, hsa-miR-299-3p, hsa-miR-299-5p, hsa-miR-29a-3p,
hsa-miR-29a-5p, hsa-miR-29b-1-5p, hsa-miR-29b-2-5p, hsa-miR-29b-3p, hsa-miR-29c-3p, hsa-miR-300, hsa-miR-301a-3p, hsa-miR-301a-5p, hsa-miR-301b-3p, hsa-miR-301b-5p, hsa-miR-302a-3p, hsa-miR-302a-5p, hsa-miR-302b-3p, hsa-miR-302b-5p, hsa-miR-302c-3p, hsa-miR-302c-5p, hsa-miR-302d-3p, hsa-miR-302d-5p, hsa-miR-302e, hsa-miR-302f, hsa-miR-3064-3p, hsa-miR-3064-5p, hsa-miR-3065-3p, hsa-miR-3065-5p, hsa-miR-3074-3p,
hsa-miR-3074-5p, hsa-miR-30a-3p, hsa-miR-30a-5p, hsa-miR-30b-3p, hsa-miR-30b-5p, hsa-miR-30c-1-3p, hsa-miR-30c-2-3p, hsa-miR-30c-5p, hsa-miR-30d-3p, hsa-miR-30d-5p, hsa-miR-30e-3p, hsa-miR-30e-5p, hsa-miR-31-3p, hsa-miR-31-5p, hsa-miR-3115, hsa-miR-3117-5p, hsa-miR-3120-3p, hsa-miR-3121-3p, hsa-miR-3121-5p, hsa-miR-3122, hsa-miR-3123, hsa-miR-3124-3p, hsa-miR-3125, hsa-miR-3126-5p, hsa-miR-3127-3p,
hsa-miR-3128, hsa-miR-3129-5p, hsa-miR-3130-5p, hsa-miR-3132, hsa-miR-3133, hsa-miR-3134, hsa-miR-3135b, hsa-miR-3136-3p, hsa-miR-3136-5p, hsa-miR-3137, hsa-miR-3140-3p, hsa-miR-3140-5p, hsa-miR-3142, hsa-miR-3143, hsa-miR-3144-3p, hsa-miR-3144-5p, hsa-miR-3145-5p, hsa-miR-3148, hsa-miR-3149, hsa-miR-3150a-3p, hsa-miR-3150b-3p, hsa-miR-3151-3p, hsa-miR-3151-5p, hsa-miR-3152-3p, hsa-miR-3152-5p,
hsa-miR-3153, hsa-miR-3154, hsa-miR-3155a, hsa-miR-3155b, hsa-miR-3157-3p, hsa-miR-3157-5p, hsa-miR-3158-5p, hsa-miR-3159, hsa-miR-3160-3p, hsa-miR-3161, hsa-miR-3162-3p, hsa-miR-3162-5p, hsa-miR-3163, hsa-miR-3164, hsa-miR-3165, hsa-miR-3166, hsa-miR-3167, hsa-miR-3169, hsa-miR-3170, hsa-miR-3171, hsa-miR-3173-3p, hsa-miR-3173-5p, hsa-miR-3174, hsa-miR-3175, hsa-miR-3176,
hsa-miR-3177-3p, hsa-miR-3177-5p, hsa-miR-3178, hsa-miR-3179, hsa-miR-3180-5p, hsa-miR-3182, hsa-miR-3183, hsa-miR-3184-5p, hsa-miR-3185, hsa-miR-3187-3p, hsa-miR-3187-5p, hsa-miR-3188, hsa-miR-3190-3p, hsa-miR-3190-5p, hsa-miR-3191-3p, hsa-miR-3191-5p, hsa-miR-3192-3p, hsa-miR-3192-5p, hsa-miR-3194-3p, hsa-miR-3194-5p, hsa-miR-3198, hsa-miR-3199, hsa-miR-32-5p, hsa-miR-3200-5p, hsa-miR-3202,
hsa-miR-320a-3p, hsa-miR-320b, hsa-miR-320c, hsa-miR-320d, hsa-miR-320e, hsa-miR-323a-3p, hsa-miR-324-3p, hsa-miR-324-5p, hsa-miR-326, hsa-miR-328-3p, hsa-miR-328-5p, hsa-miR-329-3p, hsa-miR-329-5p, hsa-miR-330-3p, hsa-miR-330-5p, hsa-miR-331-3p, hsa-miR-331-5p, hsa-miR-335-3p, hsa-miR-335-5p, hsa-miR-337-3p, hsa-miR-338-3p, hsa-miR-338-5p, hsa-miR-339-3p, hsa-miR-339-5p, hsa-miR-33a-3p,
hsa-miR-33a-5p, hsa-miR-33b-5p, hsa-miR-340-3p, hsa-miR-340-5p, hsa-miR-342-3p, hsa-miR-342-5p, hsa-miR-345-3p, hsa-miR-345-5p, hsa-miR-346, hsa-miR-34a-3p, hsa-miR-34a-5p, hsa-miR-34b-3p, hsa-miR-34b-5p, hsa-miR-34c-3p, hsa-miR-34c-5p, hsa-miR-3529-3p, hsa-miR-3529-5p, hsa-miR-3605-5p, hsa-miR-3606-3p, hsa-miR-3606-5p, hsa-miR-3609, hsa-miR-361-3p, hsa-miR-361-5p, hsa-miR-3610, hsa-miR-3611,
hsa-miR-3612, hsa-miR-3613-3p, hsa-miR-3613-5p, hsa-miR-3614-3p, hsa-miR-3614-5p, hsa-miR-3615, hsa-miR-3616-3p, hsa-miR-3616-5p, hsa-miR-3617-3p, hsa-miR-3617-5p, hsa-miR-3619-3p, hsa-miR-3619-5p, hsa-miR-362-3p, hsa-miR-362-5p, hsa-miR-3620-3p, hsa-miR-3620-5p, hsa-miR-3621, hsa-miR-3622a-3p, hsa-miR-3622b-3p, hsa-miR-3622b-5p, hsa-miR-363-3p, hsa-miR-363-5p, hsa-miR-3646, hsa-miR-3650, hsa-miR-3652,
hsa-miR-3658, hsa-miR-3659, hsa-miR-365a-3p, hsa-miR-365a-5p, hsa-miR-365b-3p, hsa-miR-365b-5p, hsa-miR-3662, hsa-miR-3663-5p, hsa-miR-3664-3p, hsa-miR-3665, hsa-miR-3666, hsa-miR-3667-3p, hsa-miR-3667-5p, hsa-miR-3668, hsa-miR-367-3p, hsa-miR-367-5p, hsa-miR-3670, hsa-miR-3671, hsa-miR-3672, hsa-miR-3674, hsa-miR-3675-3p, hsa-miR-3675-5p, hsa-miR-3677-3p, hsa-miR-3677-5p, hsa-miR-3678-3p,
hsa-miR-3678-5p, hsa-miR-3680-3p, hsa-miR-3680-5p, hsa-miR-3681-3p, hsa-miR-3681-5p, hsa-miR-3682-5p, hsa-miR-3684, hsa-miR-3685, hsa-miR-3686, hsa-miR-3688-3p, hsa-miR-3688-5p, hsa-miR-3689a-3p, hsa-miR-3689b-3p, hsa-miR-3689c, hsa-miR-3689d, hsa-miR-369-3p, hsa-miR-369-5p, hsa-miR-3690, hsa-miR-3691-3p, hsa-miR-3691-5p, hsa-miR-3692-3p, hsa-miR-370-3p, hsa-miR-3714, hsa-miR-371a-3p, hsa-miR-371a-5p,
hsa-miR-371b-3p, hsa-miR-371b-5p, hsa-miR-372-3p, hsa-miR-372-5p, hsa-miR-373-3p, hsa-miR-373-5p, hsa-miR-374a-3p, hsa-miR-374a-5p, hsa-miR-374b-3p, hsa-miR-374b-5p, hsa-miR-374c-5p, hsa-miR-375-3p, hsa-miR-376a-3p, hsa-miR-376b-3p, hsa-miR-376c-3p, hsa-miR-377-3p, hsa-miR-377-5p, hsa-miR-378a-3p, hsa-miR-378a-5p, hsa-miR-378b, hsa-miR-378c, hsa-miR-378d, hsa-miR-378e, hsa-miR-378f, hsa-miR-378g,
hsa-miR-378h, hsa-miR-378i, hsa-miR-379-3p, hsa-miR-379-5p, hsa-miR-380-3p, hsa-miR-380-5p, hsa-miR-381-3p, hsa-miR-382-3p, hsa-miR-382-5p, hsa-miR-383-3p, hsa-miR-383-5p, hsa-miR-384, hsa-miR-3908, hsa-miR-3909, hsa-miR-3910, hsa-miR-3912-3p, hsa-miR-3913-3p, hsa-miR-3913-5p, hsa-miR-3914, hsa-miR-3915, hsa-miR-3916, hsa-miR-3918, hsa-miR-3919, hsa-miR-3921, hsa-miR-3922-3p,
hsa-miR-3922-5p, hsa-miR-3924, hsa-miR-3925-3p, hsa-miR-3925-5p, hsa-miR-3926, hsa-miR-3927-3p, hsa-miR-3927-5p, hsa-miR-3928-3p, hsa-miR-3928-5p, hsa-miR-3929, hsa-miR-3934-3p, hsa-miR-3934-5p, hsa-miR-3936, hsa-miR-3937, hsa-miR-3938, hsa-miR-3940-3p, hsa-miR-3940-5p, hsa-miR-3941, hsa-miR-3942-3p, hsa-miR-3942-5p, hsa-miR-3944-5p, hsa-miR-3945, hsa-miR-3972, hsa-miR-3973, hsa-miR-3974,
hsa-miR-3975, hsa-miR-3976, hsa-miR-3978, hsa-miR-409-3p, hsa-miR-409-5p, hsa-miR-410-3p, hsa-miR-411-3p, hsa-miR-411-5p, hsa-miR-412-3p, hsa-miR-421, hsa-miR-422a, hsa-miR-423-3p, hsa-miR-423-5p, hsa-miR-424-5p, hsa-miR-425-3p, hsa-miR-425-5p, hsa-miR-4251, hsa-miR-4252, hsa-miR-4253, hsa-miR-4254, hsa-miR-4255, hsa-miR-4257, hsa-miR-4258, hsa-miR-4259, hsa-miR-4260,
hsa-miR-4261, hsa-miR-4262, hsa-miR-4263, hsa-miR-4264, hsa-miR-4265, hsa-miR-4266, hsa-miR-4267, hsa-miR-4268, hsa-miR-4269, hsa-miR-4270, hsa-miR-4271, hsa-miR-4272, hsa-miR-4273, hsa-miR-4274, hsa-miR-4275, hsa-miR-4276, hsa-miR-4277, hsa-miR-4279, hsa-miR-4280, hsa-miR-4281, hsa-miR-4282, hsa-miR-4283, hsa-miR-4284, hsa-miR-4286, hsa-miR-4287,
hsa-miR-4289, hsa-miR-429, hsa-miR-4290, hsa-miR-4291, hsa-miR-4292, hsa-miR-4293, hsa-miR-4294, hsa-miR-4295, hsa-miR-4296, hsa-miR-4297, hsa-miR-4300, hsa-miR-4301, hsa-miR-4302, hsa-miR-4303, hsa-miR-4304, hsa-miR-4306, hsa-miR-4307, hsa-miR-4308, hsa-miR-4309, hsa-miR-431-3p, hsa-miR-431-5p, hsa-miR-4310, hsa-miR-4311, hsa-miR-4312, hsa-miR-4313,
hsa-miR-4314, hsa-miR-4316, hsa-miR-4317, hsa-miR-4318, hsa-miR-432-3p, hsa-miR-432-5p, hsa-miR-4320, hsa-miR-4321, hsa-miR-4322, hsa-miR-4323, hsa-miR-4324, hsa-miR-4325, hsa-miR-4328, hsa-miR-4329, hsa-miR-433-3p, hsa-miR-4330, hsa-miR-4418, hsa-miR-4420, hsa-miR-4422, hsa-miR-4423-3p, hsa-miR-4423-5p, hsa-miR-4424, hsa-miR-4426, hsa-miR-4427, hsa-miR-4428,
hsa-miR-4429, hsa-miR-4430, hsa-miR-4432, hsa-miR-4433a-3p, hsa-miR-4433a-5p, hsa-miR-4433b-3p, hsa-miR-4433b-5p, hsa-miR-4434, hsa-miR-4435, hsa-miR-4436a, hsa-miR-4436b-3p, hsa-miR-4436b-5p, hsa-miR-4437, hsa-miR-4438, hsa-miR-4439, hsa-miR-4440, hsa-miR-4441, hsa-miR-4445-3p, hsa-miR-4445-5p, hsa-miR-4446-3p, hsa-miR-4446-5p, hsa-miR-4447, hsa-miR-4448, hsa-miR-4449, hsa-miR-4450,
hsa-miR-4451, hsa-miR-4452, hsa-miR-4453, hsa-miR-4454, hsa-miR-4455, hsa-miR-4456, hsa-miR-4457, hsa-miR-4458, hsa-miR-4460, hsa-miR-4463, hsa-miR-4464, hsa-miR-4465, hsa-miR-4467, hsa-miR-4468, hsa-miR-4469, hsa-miR-4470, hsa-miR-4471, hsa-miR-4472, hsa-miR-4473, hsa-miR-4474-5p, hsa-miR-4475, hsa-miR-4476, hsa-miR-4477a, hsa-miR-4477b, hsa-miR-4478,
hsa-miR-448, hsa-miR-4480, hsa-miR-4481, hsa-miR-4482-3p, hsa-miR-4482-5p, hsa-miR-4483, hsa-miR-4485-5p, hsa-miR-4486, hsa-miR-4487, hsa-miR-4488, hsa-miR-4491, hsa-miR-4492, hsa-miR-4493, hsa-miR-4494, hsa-miR-4495, hsa-miR-4496, hsa-miR-4497, hsa-miR-4498, hsa-miR-4499, hsa-miR-449a, hsa-miR-449b-3p, hsa-miR-449b-5p, hsa-miR-449c-5p, hsa-miR-4500, hsa-miR-4501,
hsa-miR-4502, hsa-miR-4504, hsa-miR-4505, hsa-miR-4507, hsa-miR-4508, hsa-miR-450a-1-3p, hsa-miR-450a-2-3p, hsa-miR-450a-5p, hsa-miR-450b-3p, hsa-miR-450b-5p, hsa-miR-4510, hsa-miR-4512, hsa-miR-4513, hsa-miR-4514, hsa-miR-4515, hsa-miR-4516, hsa-miR-4517, hsa-miR-4519, hsa-miR-451a, hsa-miR-451b, hsa-miR-452-3p, hsa-miR-452-5p, hsa-miR-4520-2-3p, hsa-miR-4520-3p, hsa-miR-4521,
hsa-miR-4522, hsa-miR-4524a-3p, hsa-miR-4524a-5p, hsa-miR-4524b-3p, hsa-miR-4524b-5p, hsa-miR-4525, hsa-miR-4528, hsa-miR-4529-5p, hsa-miR-4530, hsa-miR-4531, hsa-miR-4533, hsa-miR-4534, hsa-miR-4535, hsa-miR-4536-5p, hsa-miR-4537, hsa-miR-4538, hsa-miR-454-3p, hsa-miR-454-5p, hsa-miR-455-3p, hsa-miR-455-5p, hsa-miR-4632-5p, hsa-miR-4633-5p, hsa-miR-4635, hsa-miR-4638-3p, hsa-miR-4638-5p,
hsa-miR-4639-3p, hsa-miR-4640-5p, hsa-miR-4641, hsa-miR-4642, hsa-miR-4643, hsa-miR-4644, hsa-miR-4645-3p, hsa-miR-4645-5p, hsa-miR-4646-3p, hsa-miR-4646-5p, hsa-miR-4647, hsa-miR-4649-3p, hsa-miR-4649-5p, hsa-miR-4650-3p, hsa-miR-4650-5p, hsa-miR-4651, hsa-miR-4652-3p, hsa-miR-4652-5p, hsa-miR-4653-3p, hsa-miR-4653-5p, hsa-miR-4655-3p, hsa-miR-4656, hsa-miR-4657, hsa-miR-4658, hsa-miR-4659a-3p,
hsa-miR-4659a-5p, hsa-miR-4659b-3p, hsa-miR-4659b-5p, hsa-miR-466, hsa-miR-4660, hsa-miR-4662a-3p, hsa-miR-4662a-5p, hsa-miR-4662b, hsa-miR-4663, hsa-miR-4664-5p, hsa-miR-4665-5p, hsa-miR-4666a-3p, hsa-miR-4667-3p, hsa-miR-4668-3p, hsa-miR-4668-5p, hsa-miR-4671-3p, hsa-miR-4672, hsa-miR-4673, hsa-miR-4674, hsa-miR-4675, hsa-miR-4676-3p, hsa-miR-4676-5p, hsa-miR-4677-3p, hsa-miR-4678, hsa-miR-4679,
hsa-miR-4680-3p, hsa-miR-4680-5p, hsa-miR-4682, hsa-miR-4683, hsa-miR-4684-3p, hsa-miR-4685-3p, hsa-miR-4685-5p, hsa-miR-4687-3p, hsa-miR-4688, hsa-miR-4689, hsa-miR-4690-3p, hsa-miR-4690-5p, hsa-miR-4691-3p, hsa-miR-4691-5p, hsa-miR-4692, hsa-miR-4693-3p, hsa-miR-4693-5p, hsa-miR-4694-3p, hsa-miR-4695-3p, hsa-miR-4695-5p, hsa-miR-4696, hsa-miR-4697-3p, hsa-miR-4697-5p, hsa-miR-4698, hsa-miR-4699-3p,
hsa-miR-4699-5p, hsa-miR-4700-3p, hsa-miR-4701-3p, hsa-miR-4701-5p, hsa-miR-4703-3p, hsa-miR-4703-5p, hsa-miR-4704-5p, hsa-miR-4706, hsa-miR-4707-3p, hsa-miR-4708-3p, hsa-miR-4708-5p, hsa-miR-4709-3p, hsa-miR-4709-5p, hsa-miR-4710, hsa-miR-4711-3p, hsa-miR-4711-5p, hsa-miR-4712-3p, hsa-miR-4713-5p, hsa-miR-4714-3p, hsa-miR-4715-3p, hsa-miR-4715-5p, hsa-miR-4716-5p, hsa-miR-4717-3p, hsa-miR-4717-5p, hsa-miR-4719
